# Lapachone

Organism: Homo sapiens
Source: Probes & Drugs

Targets (47):
- ALDH1A1 (aldehyde dehydrogenase 1 family member A1): biochemical pActivity 4.62
- ALOX15 (arachidonate 15-lipoxygenase): biochemical pActivity 4.8
- BLM (BLM RecQ like helicase): biochemical pActivity 4.6
- CASP1 (caspase 1): biochemical pActivity 5.77
- CES2 (carboxylesterase 2): cellular pActivity 6.96
- CHRM1 (cholinergic receptor muscarinic 1): biochemical pActivity 4.95
- CYP1A2 (cytochrome P450 family 1 subfamily A member 2): biochemical pActivity 5.4
- CYP2C19 (cytochrome P450 family 2 subfamily C member 19): biochemical pActivity 5.4
- CYP2C9 (cytochrome P450 family 2 subfamily C member 9): biochemical pActivity 4.5
- CYP2D6 (cytochrome P450 family 2 subfamily D member 6 (gene/pseudogene)): biochemical pActivity 4.8
- CYP3A4 (cytochrome P450 family 3 subfamily A member 4): biochemical pActivity 4.8
- FBXO3 (F-box protein 3): biochemical pActivity 5.75
- FFP: biochemical pActivity 4.2
- FTL (ferritin light chain): biochemical pActivity 4.8
- GLA (galactosidase alpha): biochemical pActivity 5.05
- GMNN (geminin DNA replication inhibitor): biochemical pActivity 4.5
- GROL: biochemical pActivity 6.06
- GROS: biochemical pActivity 6.06
- HIF1A (hypoxia inducible factor 1 subunit alpha): biochemical pActivity 4.5
- HSPD1 (heat shock protein family D (Hsp60) member 1): biochemical pActivity 5.68
- HSPE1 (heat shock protein family E (Hsp10) member 1): biochemical pActivity 5.68
- IDO1 (indoleamine 2,3-dioxygenase 1): biochemical pActivity 6.36; cellular pActivity 6.0
- KDM4E (lysine demethylase 4E): biochemical pActivity 5.48
- KMT2A (lysine methyltransferase 2A): biochemical pActivity 4.4
- LMNA (lamin A/C): biochemical pActivity 6.45
- MALT1 (MALT1 paracaspase): covalent; biochemical pActivity 5.82; cellular pActivity 5.72
- MAPK1 (mitogen-activated protein kinase 1): biochemical pActivity 4.45
- MAPT (microtubule associated protein tau): biochemical pActivity 4.93
- MEN1 (menin 1): biochemical pActivity 4.4
- MTOR (mechanistic target of rapamycin kinase): cellular pActivity 4.73
- NFKB1 (nuclear factor kappa B subunit 1): biochemical pActivity 5.05
- NFKB2 (nuclear factor kappa B subunit 2): cellular pActivity 5.4
- NPSR1 (neuropeptide S receptor 1): biochemical pActivity 5.5
- NQO1 (NAD(P)H quinone dehydrogenase 1): cellular pActivity 5.49
- PMP22 (peripheral myelin protein 22): biochemical pActivity 4.42
- POR (cytochrome p450 oxidoreductase): cellular pActivity 4.96
- RECQL (RecQ like helicase): biochemical pActivity 4.58
- RELA (RELA proto-oncogene, NF-kB subunit): cellular pActivity 5.4
- REP: biochemical pActivity 4.88; cellular pActivity 6.21
- RORC (RAR related orphan receptor C): biochemical pActivity 5.42
- TDP2 (tyrosyl-DNA phosphodiesterase 2): biochemical pActivity 6.01
- TGM2 (transglutaminase 2): biochemical pActivity 5.74
- THPO (thrombopoietin): biochemical pActivity 5.8
- THRB (thyroid hormone receptor beta): biochemical pActivity 4.88
- TOP1 (DNA topoisomerase I): modulator
- TP53 (tumor protein p53): biochemical pActivity 5.3
- TST (thiosulfate sulfurtransferase): biochemical pActivity 6.92
